# MGE_261, allen brain

Organism: Homo sapiens
Source: Human Reference Atlas ASCT+B tables
Organ: allen brain
References: Siletti, Kimberly et al. 2022. "Transcriptomic diversity of cell types across the adult human brain." bioRxiv. https://doi.org/10.1101/2022.10.12.511898; https://doi.org/10.1101/2022.10.12.511898

Gene markers (4):
AC133680.1, ADAMTS17, PVALB, CEMIP

Located in: cerebral cortex
